Curated Gene Ontology annotations of one organism
Evidence codes: IDA direct assay

prophage integrase activity (molecular function, GO:0008979)
- int (Integrase): enables, IDA PMID:10383974

Organism: Myxococcus phage Mx8
